microRNA set: Axon guidance
Species: Homo sapiens
Database: miEAA, miRPathDB Reactome mature

microRNAs (65):
hsa-miR-4632-3p, hsa-miR-92a-3p, hsa-miR-139-5p, hsa-miR-133b, hsa-miR-892b, hsa-miR-5588-5p, hsa-miR-218-5p, hsa-miR-4799-3p, hsa-miR-1268a, hsa-miR-6810-5p, hsa-miR-17-3p, hsa-miR-452-5p, hsa-miR-4506, hsa-miR-410-5p, hsa-miR-4477a, hsa-miR-1268b, hsa-miR-133a-5p, hsa-miR-200b-3p, hsa-miR-4260, hsa-miR-615-3p, hsa-miR-448, hsa-miR-200c-3p, hsa-miR-193b-3p, hsa-miR-4720-5p, hsa-miR-125b-5p,
hsa-miR-1296-5p, hsa-miR-152-3p, hsa-miR-574-3p, hsa-miR-214-3p, hsa-miR-484, hsa-miR-30c-5p, hsa-miR-1180-3p, hsa-miR-186-5p, hsa-miR-100-5p, hsa-miR-324-3p, hsa-miR-6716-5p, hsa-miR-16-5p, hsa-miR-145-5p, hsa-miR-224-5p, hsa-miR-6778-5p, hsa-miR-22-3p, hsa-miR-451a, hsa-miR-494-5p, hsa-miR-221-3p, hsa-miR-135a-5p, hsa-miR-585-3p, hsa-miR-99a-5p, hsa-miR-744-5p, hsa-miR-193a-5p, hsa-miR-31-5p,
hsa-miR-323b-5p, hsa-miR-652-3p, hsa-miR-518b, hsa-miR-877-5p, hsa-miR-126-3p, hsa-miR-331-3p, hsa-miR-9-3p, hsa-miR-450a-2-3p, hsa-miR-18a-3p, hsa-miR-550a-3p, hsa-miR-423-3p, hsa-miR-29a-3p, hsa-miR-34a-5p, hsa-miR-148a-3p, hsa-miR-218-1-3p
